# cpe

Organism: Homo sapiens
Source: Harmonizome dataset GeneRIF Biological Term Annotations
Set type: biological term
Association: gene-biological term associations from literature-supported statements describing functions of genes
Measurement: association by literature curation

carboxypeptidase E. This gene encodes a carboxypeptidase that cleaves C-terminal amino acid residues and is involved in the biosynthesis of peptide hormones and neurotransmitters, including insulin. It is a peripheral membrane protein. The protein specifically binds regulated secretory pathway proteins, including prohormones, but not constitutively secreted proteins. Mutations in this gene are implicated in type II diabetes. [provided by RefSeq, Jul 2008] (NCBI Entrez Gene Database, 1363)

Genes (14):
AGRP CPD CPE EIF4G1 HTR2A IFNB1 MAVS NOS1AP NPY5R SGMS2 SOCS3 STAT3 TRH WNT3A
